Relations of Homo sapiens HMGN3 in curated interaction databases, through Pathway Commons

HMGN3 interacts with AHCTF1 (IntAct/BioGRID) [PMID 30021884]; ANXA2 (IntAct/BioGRID) [PMID 30021884]; ARHGEF16 (BioGRID) [PMID 32203420]; BRD3 (BioGRID) [PMID 30554943]; BRD4 (BioGRID) [PMID 30554943, 32416067]; CCDC185 (IntAct/BioGRID) [PMID 30021884]; CIT (BioGRID) [PMID 31586073]; CORO1B (BioGRID) [PMID 35831314]; FGD2 (BioGRID) [PMID 32203420]; GPRC6A (BioGRID) [PMID 26496610]; GRB2 (IntAct) [PMID 17474147]; H2BC12L (IntAct/BioGRID) [PMID 30021884]; H2BC9 (IntAct/BioGRID) [PMID 30021884]; H4C1 (BioGRID) [PMID 30804502]; H4C11 (BioGRID) [PMID 30804502]; H4C12 (BioGRID) [PMID 30804502]; H4C13 (BioGRID) [PMID 30804502]; H4C14 (BioGRID) [PMID 30804502]; H4C15 (BioGRID) [PMID 30804502]; H4C16 (BioGRID) [PMID 30804502]; H4C2 (BioGRID) [PMID 30804502]; H4C3 (BioGRID) [PMID 30804502]; H4C4 (BioGRID) [PMID 30804502]; H4C5 (BioGRID) [PMID 30804502]; H4C6 (BioGRID) [PMID 30804502].
HMGN3 interacts with H4C8 (BioGRID) [PMID 30804502]; H4C9 (BioGRID) [PMID 30804502]; KIF14 (BioGRID) [PMID 31586073]; KIF20A (BioGRID) [PMID 31586073]; KRT10 (BioGRID) [PMID 7776974]; MSX2 (BioGRID) [PMID 35356984]; MYO9B (IntAct/BioGRID) [PMID 30021884]; NIN (IntAct/BioGRID) [PMID 26638075]; PDAP1 (BioGRID) [PMID 35831314]; PIAS1 (BioGRID) [PMID 34537242]; PLEKHG3 (BioGRID) [PMID 32203420]; PRC1 (BioGRID) [PMID 31586073]; PRRC2C (IntAct/BioGRID) [PMID 30021884]; RAB5A (IntAct/BioGRID) [PMID 31980649]; S100A10 (IntAct/BioGRID) [PMID 30021884]; SMAD2 (IntAct) [PMID 20195357]; SRPK1 (IntAct/BioGRID) [PMID 23602568]; SRPK2 (IntAct/BioGRID) [PMID 23602568]; STUB1 (IntAct/BioGRID) [PMID 30021884]; TERF1 (IntAct/BioGRID) [PMID 21044950]; TERF2 (IntAct/BioGRID) [PMID 21044950]; TERF2IP (IntAct/BioGRID) [PMID 21044950]; THRB (BIND/BioGRID/HPRD) [PMID 15604093]; VDR (BIND/BioGRID/HPRD) [PMID 15604093]; ZC3H4 (IntAct/BioGRID) [PMID 30021884].
HMGN3 interacts with ZRANB1 (BioGRID) [PMID 35944360].